normal ERMES foci
Schizosaccharomyces pombe, PomBase single-locus phenotype annotations

A cell phenotype observed in the vegetative growth phase of the life cycle in which the ERMES foci in a cell are normal (i.e. indistinguishable from wild type) in number, size, and distribution. An ERMES focus is a site that contains one or more ERMES complex(es).

Identifier: FYPO:0007724
Synonyms: normal ERMES foci during vegetative growth
Parent terms: is a normal cellular physical quality phenotype

Genes whose perturbation gives this phenotype (1):
- emr1 (ermes regulator Emr1): emr1delta (deletion, microscopy) PMID:33483504
